Relations of Homo sapiens DSG4 in MSigDB transcription factor motif sets, through Pathway Commons

DSG4 has its expression controlled by BPTF; CRX; FOXF2; GATA1; GATA4; HNF1A; HOXA4; LEF1; PAX4; SPZ1; SREBF1; VSX1; ZHX2.